PMC6610624-41598 2019 45989 MOESM3 ESM.xlsx-CD14 Greenyellow-ACVR2A ACVR2A
Homo sapiens, Enrichr library Rummagene kinases

Study: PMC6610624
Set type: gene sets mined from supplementary tables of open-access papers
Resource: https://rummagene.com/

Genes (85):
AGTPBP1, APOD, APOL1, APOL2, ARHGAP10, ASTE1, ASXL2, ATP5F1C, BLM, BTBD7, CAST, CCDC51, CCL5, CD27, CD3D, CHD4, CROT, ENSA, EP400, EPM2AIP1, ERP44, FAM114A1, FBXO9, FGFR1, FLCN,
GAB1, GNA11, HAP1, HYAL2, INTS14, ITFG2, ITGAL, KANSL3, KIF21B, KLF12, KMT2A, KPNB1, KSR1, LMF1, LPAR1, MACF1, MASP1, MICAL2, MLH3, MMP9, MUC5AC, MYB, MYO1C, N4BP2L2, NCALD,
NDST1, OCA2, PAX8, PGGT1B, POLR1C, POLR2C, PRDM14, PRODH, RNGTT, RRP15, S1PR4, SCAF4, SEPTIN6, SFI1, SLC12A4, SPN, STK39, SYT11, TASOR, TBP, TCAF1, TMEM212, TMEM59L, TNNI3, TNPO3,
TRAF3, TUG1, UNC45A, USP34, ZHX3, ZNF160, ZNF347, ZNF665, ZNF76, ZNRF4
